Disease: Glycogen storage disease due to muscle glycogen phosphorylase deficiency
Species: Homo sapiens
Database: Orphanet rare diseases and associated genes
Description: A form of glycogen storage disease (GSD) characterized by exercise intolerance and rhabdomyolysis episodes, due to a deficiency of the muscle isoform of glycogen phosphorylase.
Identifier: ORPHA:368
Parent terms: is a Glycogen storage disease; is a Muscular glycogenosis

Associated genes (1):
- PYGM (glycogen phosphorylase, muscle associated): disease-causing germline mutation(s)
